Organism: Candida albicans SC5314
Source: Candida Genome Database phenotype annotations

Genes whose perturbation gives this phenotype (16):
- VPS22 (ESCRT-II subunit protein): null, homozygous diploid, classical genetics, Rim8-HA was not modified to the 95-105 kD forms in this mutant at pH 8 PMID:22427429; null, homozygous diploid, classical genetics, mutants don't process RIM8-HA PMID:22427429
- RIM20 (Rim20p): null, homozygous diploid, classical genetics, mutants don't process RIM8-HA PMID:22427429
- VPS36 (ESCRT-II subunit protein): null, homozygous diploid, classical genetics, at pH 8, Rim8-HA modification was not modified to the 95-105 kD forms in this mutant PMID:22427429; null, homozygous diploid, classical genetics, mutants don't process RIM8-HA PMID:22427429; null, homozygous diploid, classical genetics, Rim8-HA was not modified to the 95-105 kD forms in this mutant at pH 8 PMID:22427429; 1 more
- SNF7 (ESCRT-III subunit protein): null, homozygous diploid, classical genetics, Rim8-HA was not modified to the 95-105 kD forms in this mutant at pH 8 PMID:22427429; null, homozygous diploid, classical genetics PMID:20581294; null, homozygous diploid, classical genetics, Rim101p is not processed PMID:15590834; 1 more
- MVB12 (Mvb12p): null, homozygous diploid, classical genetics PMID:20581294
- RIM13 (Rim13p): null, homozygous diploid, classical genetics, Rim101p is not processed PMID:15590834; null, homozygous diploid, classical genetics, mutants don't process RIM8-HA PMID:22427429
- KEX2 (kexin): null, homozygous diploid, classical genetics, Rbt1 is not processed to a peptide that alters intestinal epithelial layer permeability PMID:41165448; null, homozygous diploid, classical genetics, Sap2p is not processed PMID:9360967
- DFG16 (Dfg16p): null, homozygous diploid, classical genetics, mutants don't process RIM8-HA PMID:22427429
- CSH3 (Csh3p): null, homozygous diploid, classical genetics, Stp2p and Stp3p are not proteolytically processed in response to amino acids, as in wild type PMID:16227594
- CTM1 (cytochrome c lysine N-methyltransferase): null, homozygous diploid, classical genetics PMID:37980562
- VPS28 (ESCRT-I subunit protein): null, homozygous diploid, classical genetics PMID:20581294; null, homozygous diploid, classical genetics, mutants don't process RIM8-HA PMID:22427429; null, homozygous diploid, classical genetics, at pH 8, Rim8-HA modification was not modified to the 95-105 kD forms in this mutant PMID:22427429
- RIM21 (Rim21p): null, homozygous diploid, classical genetics, mutants don't process RIM8-HA PMID:22427429
- HST7 (mitogen-activated protein kinase kinase): null, homozygous diploid, classical genetics, Cek1p is not phosphorylated PMID:16467475
- VPS4 (AAA family ATPase): null, homozygous diploid, classical genetics, mutants don't process RIM8-HA PMID:22427429
- SSY1 (Ssy1p): null, homozygous diploid, classical genetics, Stp2p and Stp3p are not proteolytically processed in response to amino acids, as in wild type PMID:16227594
- VPS20 (ESCRT-III subunit protein): null, homozygous diploid, classical genetics, mutants don't process RIM8-HA PMID:22427429; null, homozygous diploid, classical genetics, Rim8-HA was not modified to the 95-105 kD forms in this mutant at pH 8 PMID:22427429; null, homozygous diploid, classical genetics PMID:20581294

Phenotype: protein/peptide modification: absent
The covalent modification of a specified protein.
